Disease: ciliary dyskinesia, primary, 37
Species: Homo sapiens
Database: GenCC gene-disease validity submissions
Identifier: MONDO:0033204

Genes (1):
- DNAH1 (dynein axonemal heavy chain 1): strong (autosomal recessive, Labcorp Genetics (formerly Invitae)) PMID:11371505 PMID:24360805
